Gene set: RNA methylation (GO:0001510)
Species: Caenorhabditis elegans
Database: WormEnrichr library GO Biological Process GeneRIF Predicted zscore
Set type: genes predicted for the term from their co-expression with genes already linked to it

Genes (200):
aap-1, ama-1, ani-1, apc-1, apc-17, apr-1, aspm-1, athp-1, athp-2, atl-1, atm-1, attf-3, B0511.12, bath-34, bltp-2, bmk-1, brf-1, btf-1, C09D4.4, C18H2.2, C28A5.1, C30G12.6, C32D5.10, C49F5.6, C50B6.3,
C50F2.2, cec-6, cip-2A, citk-2, cku-70, clk-2, cmtr-1, coh-4, cpb-3, crml-1, D1044.6, ddx-19, dgk-4, dna-2, dock-11, dog-1, drp-1, duo-1, duo-3, emb-5, F01G4.4, F26F2.7, F26G1.1, F33E11.3, F41H10.3,
F45F2.10, F54B3.1, fcd-2, gex-3, glh-1, glh-3, glh-4, glp-1, gon-4, gsox-1, hcp-1, herd-1, heri-1, him-1, him-17, hira-1, hrde-1, hrpk-2, hrpu-1, hsr-9, htp-3, hum-2, icp-1, ifet-1, imb-2,
imb-3, inpp-4B, ints-1, ints-2, ints-7, isw-1, K05C4.4, K06B9.4, K12D12.5, kin-18, kin-4, klp-18, klp-19, lat-1, let-363, let-711, let-765, lex-1, lin-13, lin-36, lin-49, lin-5, lrg-1, M116.5, maco-1,
mask-1, mdt-17, mel-28, mep-1, mes-4, mip-2, mre-11, msh-6, mus-101, mut-7, nefr-1, nfi-1, nmy-2, npp-10, npp-14, npp-15, npp-21, npp-3, npp-6, npp-7, npp-8, npp-9, par-3, par-4, parg-1,
pgap-1, picd-1, pid-5, pold-1, pole-1, polq-1, ppm-1.D, pqn-59, prg-1, prp-8, R119.1, R11D1.1, rcor-1, rga-3, rgr-1, rict-1, rin-1, rmh-1, rod-1, rrf-3, rtel-1, sas-1, scc-1, scc-2, scc-3,
sep-1, set-5, set-9, sftb-1, sin-3, smc-3, smc-4, smc-6, smgl-2, snpc-4, snrp-200, spd-5, spr-5, spt-5, sqv-5, srgp-1, ssl-1, sumv-1, T16G12.6, T19B4.5, T24B8.7, T24D1.2, T26A5.2, tbcd-1, tim-1,
tlk-1, top-2, trr-1, uba-2, ubr-5, unc-40, unc-71, W04A8.6, wago-1, wee-1.3, wrn-1, xpo-1, Y119C1A.1, Y41D4B.4, Y48G1C.8, Y53F4B.9, Y57A10A.1, Y57A10A.31, Y57A10A.4, Y77E11A.7, ythc-2, zim-3, znfx-1, ztf-20, zyg-9
